Organism: Mus musculus (genes given as human orthologs)
Source: Harmonizome dataset WikiPathways Pathways 2014
Set type: pathway

Genes (106):
MAPK8IP1, TAX1BP3, LRP6, FZD7, SOX9, WNT4, WNT1, BCL9, APC, DAAM1, CTNNB1, FZD8, FHL2, PRKCB, MAGI3, JUN, RHOA, WNT3, FZD9, CAMK2B, DLG1, CAMK2G, CTNNBIP1, BRD7, FZD5,
WNT3A, RAF1, PIAS4, HIPK2, TCF3, EP300, CSNK1A1, ARRB2, AXIN2, LRP5, SFRP2, ROR2, JUP, MYB, SOX1, SMAD3, SALL1, CSNK1E, CSNK2A1, MAPK9, FRAT2, DKK1, CSNK2B, SMAD4, FZD1,
LRP1, MAPK8, WNT7A, CAMK2A, NR5A1, CXXC4, PPP2CA, SKP1, PIN1, SUMO1, DVL2, FZD4, NKD1, CTBP1, MAPK3, MARK2, CDH1, SENP2, DVL3, PRKCA, RUNX2, CAMK2D, CCND1, CDC25C, BTRC,
DLG4, WNT2, DVL1, FZD2, ANKRD6, TBP, SFRP1, MAPK1, NLK, DLG2, AKT1, CSNK2A2, PAX2, CSNK1D, ARRB1, CTBP2, MAP1B, FZD6, TCF4, CDK1, VANGL2, AXIN1, GSK3B, CRYBB2, DAB2,
WNT5A, RUVBL1, RAC1, LEF1, TFAP2A, CUL1

Set: Wnt Signaling Pathway NetPath(Mus musculus)
Link: http://www.wikipathways.org/instance/WP539_r71716
